# Focal aware autonomic seizure with epigastric sensation/nausea/vomiting/other gastrointestinal phenomena

Organism: Homo sapiens
Source: Human Phenotype Ontology gene annotations

A focal autonomic seizure with epigastric sensation / nausea / vomiting / other gastrointestinal phenomena characterized by retained awareness throughout the seizure.

Genes with this phenotype in their diseases (1):
- GAL (galanin and GMAP prepropeptide): familial temporal lobe epilepsy 8 (OMIM:616461, 1/2)

Identifier: HP:0032785
Parent terms: is a Focal autonomic seizure with epigastric sensation/nausea/vomiting/other gastrointestinal phenomena; is a Focal aware autonomic seizure
